negative regulation of macrophage activation
Mus musculus, Gene Ontology annotations

Any process that stops, prevents, or reduces the frequency, rate or extent of macrophage activation.

Identifier: GO:0043031
Synonyms: down regulation of macrophage activation; down-regulation of macrophage activation; downregulation of macrophage activation; negative regulation of macrophage polarization
Parent terms: is a negative regulation of leukocyte activation; is a regulation of macrophage activation
Regulates: negatively regulates macrophage activation
Child terms with annotated genes: negative regulation of microglial cell activation (7)
Aspect: biological process
Evidence codes: IBA biological aspect of ancestor; IDA direct assay; IEA electronic annotation; IMP mutant phenotype; ISO sequence orthology

Genes annotated directly (12):
- Adgrf5 (adhesion G protein-coupled receptor F5): acts upstream of or within, IMP (negatively regulates macrophage activation) PMID:25778400
- Bpi (bactericidal permeablility increasing protein): involved in, IBA; ISO
- Cd200 (CD200 molecule): involved in, IMP PMID:11099416; IEA
- Cd200l1 (CD200 molecule like 1): involved in, IEA
- Cd200l2 (CD200 molecule like 2): involved in, IEA
- Fam76b (family with sequence similarity 76, member B): involved in, IMP PMID:38421448; IEA; ISO
- Il4 (interleukin 4): involved in, ISO
- Lrfn5 (leucine rich repeat and fibronectin type III domain containing 5): involved in, IMP (occurs in central nervous system) PMID:27152329
- Nr1h3 (nuclear receptor subfamily 1, group H, member 3): involved in, IDA PMID:21187453
- Tff2 (trefoil factor 2 (spasmolytic protein 1)): acts upstream of or within, IMP (negatively regulates macrophage activation) PMID:17101660
- Vsig4 (V-set and immunoglobulin domain containing 4): involved in, IEA
- Zc3h12a (zinc finger CCCH type containing 12A): acts upstream of, ISO

Further genes annotated to more specific terms (7):
- Cst7 (cystatin F (leukocystatin))
- Cx3cl1 (C-X3-C motif chemokine ligand 1)
- Grn (granulin)
- Ldlr (low density lipoprotein receptor)
- Nr1d1 (nuclear receptor subfamily 1, group D, member 1)
- Syt11 (synaptotagmin XI)
- Tafa3 (TAFA chemokine like family member 3)
